Organism: Homo sapiens
Source: HGNC gene groups

Members (2):
- ADGRD2 (adhesion G protein-coupled receptor D2)
- ADGRD1 (adhesion G protein-coupled receptor D1)

Gene group: Adhesion G protein-coupled receptors, subfamily D (ADGRD)
Identifier: HGNC group 914
Parent terms: subgroup of Adhesion G protein-coupled receptors (ADGR)
